negative regulation of lysosomal protein catabolic process
Drosophila melanogaster, Gene Ontology annotations

Any process that stops, prevents or reduces the frequency, rate or extent of lysosomal protein catabolic process.

Identifier: GO:1905166
Synonyms: down regulation of cellular protein breakdown in lysosome; down regulation of cellular protein catabolic process in lysosome; down regulation of cellular protein catabolism in lysosome; down regulation of cellular protein degradation in lysosome; down regulation of lysosomal protein catabolic process; down regulation of lysosomal protein catabolism
Parent terms: is a negative regulation of protein catabolic process in the vacuole; is a regulation of lysosomal protein catabolic process
Regulates: negatively regulates lysosomal protein catabolic process
Aspect: biological process
Evidence codes: IMP mutant phenotype

Genes annotated directly (1):
- Usp8 (Ubiquitin specific protease 8): involved in, IMP PMID:27444016
